Relations of Homo sapiens ZC3H10 in curated interaction databases, through Pathway Commons

ZC3H10 interacts with AATF (BioGRID) [PMID 33961781]; ABT1 (BioGRID) [PMID 33961781]; ACTMAP (IntAct/BioGRID) [PMID 32296183]; ALG13 (BioGRID) [PMID 34133714]; AOC1 (IntAct/BioGRID) [PMID 32296183]; APOBEC3C (BioGRID) [PMID 33961781]; APPBP2 (IntAct/BioGRID) [PMID 25416956]; ARID5A (IntAct/BioGRID) [PMID 32296183]; ATXN1 (IntAct/BioGRID/HPRD) [PMID 16713569, 23275563, 32814053]; BMS1 (BioGRID) [PMID 33961781]; BOLL (IntAct/BioGRID) [PMID 32296183]; BOP1 (BioGRID) [PMID 33961781]; BRIX1 (BioGRID) [PMID 33961781]; C10orf55 (IntAct/BioGRID) [PMID 32296183]; C1orf35 (BioGRID) [PMID 33961781]; C7orf50 (BioGRID) [PMID 33961781]; CAND1 (IntAct/BioGRID) [PMID 21145461]; CCDC137 (BioGRID) [PMID 33961781]; CCDC140 (BioGRID) [PMID 33961781]; CDKN2AIP (BioGRID) [PMID 33961781]; CEBPG (BioGRID) [PMID 33961781]; CEBPZ (BioGRID) [PMID 33961781]; CENPV (BioGRID) [PMID 33961781]; CEP63 (IntAct) [PMID 35709258]; CRX (IntAct/BioGRID) [PMID 32296183].
ZC3H10 interacts with CTCF (BioGRID) [PMID 33961781]; CUL3 (BioGRID) [PMID 35563538]; DAB1 (IntAct/BioGRID) [PMID 25416956]; DAZAP2 (IntAct/BioGRID) [PMID 19060904, 32296183]; DDX10 (BioGRID) [PMID 33961781]; DDX18 (BioGRID) [PMID 33961781]; DDX21 (BioGRID) [PMID 33961781]; DDX24 (BioGRID) [PMID 33961781]; DDX27 (BioGRID) [PMID 33961781]; DDX31 (BioGRID) [PMID 33961781]; DDX50 (BioGRID) [PMID 33961781]; DDX54 (BioGRID) [PMID 33961781]; DDX56 (BioGRID) [PMID 33961781]; DGCR8 (BioGRID) [PMID 33961781]; DHX30 (BioGRID) [PMID 33961781]; DKC1 (BioGRID) [PMID 33961781]; DMRTB1 (BioGRID) [PMID 34133714]; EPB41L4B (BioGRID) [PMID 33961781]; EPB41L5 (BioGRID) [PMID 33961781]; EPN3 (BioGRID) [PMID 33961781]; ESRP1 (BioGRID) [PMID 34133714]; FAM111A (BioGRID) [PMID 33961781]; FAM168B (IntAct/BioGRID) [PMID 32296183]; FOSB (IntAct/BioGRID) [PMID 32296183]; FOXH1 (IntAct/BioGRID) [PMID 32296183].
ZC3H10 interacts with FTSJ3 (BioGRID) [PMID 33961781]; GAR1 (BioGRID) [PMID 33961781]; GLI4 (BioGRID) [PMID 33961781]; GLYR1 (BioGRID) [PMID 33961781]; GNL2 (BioGRID) [PMID 33961781]; GPATCH4 (BioGRID) [PMID 33961781]; GTF3C1 (BioGRID) [PMID 33961781]; GTPBP10 (BioGRID) [PMID 33961781]; GTPBP4 (BioGRID) [PMID 33961781]; H1-1 (BioGRID) [PMID 33961781]; H2BC18 (BioGRID) [PMID 33961781]; HERC5 (BioGRID) [PMID 33961781]; HIVEP1 (BioGRID) [PMID 32296183]; HNF4A (BIND) [PMID 14988562]; HNRNPCL1 (BioGRID) [PMID 33961781]; INTS11 (IntAct/BioGRID) [PMID 32296183]; KLHDC7B (IntAct/BioGRID) [PMID 32296183]; KRI1 (BioGRID) [PMID 33961781]; KRTAP19-1 (IntAct/BioGRID) [PMID 32296183]; KRTAP6-1 (IntAct/BioGRID) [PMID 32296183]; KRTAP6-2 (IntAct/BioGRID) [PMID 32296183]; KRTAP8-1 (IntAct/BioGRID) [PMID 32296183]; LASP1 (IntAct/BioGRID) [PMID 32296183]; LUC7L (BioGRID) [PMID 33961781]; MAK16 (BioGRID) [PMID 33961781].
ZC3H10 interacts with MIR143 (BioGRID) [PMID 28431233]; MLLT6 (IntAct/BioGRID) [PMID 28514442, 33961781]; MPHOSPH10 (BioGRID) [PMID 33961781]; MSX2 (IntAct/BioGRID) [PMID 32296183]; MYBBP1A (BioGRID) [PMID 33961781]; MYCN (BioGRID) [PMID 35013218]; MYO18A (BioGRID) [PMID 33961781]; NCS1 (IntAct/BioGRID) [PMID 32296183]; NEIL1 (BioGRID) [PMID 33961781]; NFYA (IntAct/BioGRID) [PMID 21516116, 32296183]; NIFK (BioGRID) [PMID 33961781]; NIP7 (BioGRID) [PMID 33961781]; NKRF (BioGRID) [PMID 33961781]; NMNAT1 (BioGRID) [PMID 33961781]; NOC2L (BioGRID) [PMID 33961781]; NOC3L (BioGRID) [PMID 33961781]; NOM1 (BioGRID) [PMID 33961781]; NOP53 (BioGRID) [PMID 33961781]; NOP56 (BioGRID) [PMID 33961781]; NPM3 (BioGRID) [PMID 33961781]; NSA2 (BioGRID) [PMID 33961781]; OTX2 (IntAct/BioGRID) [PMID 32296183]; OXER1 (IntAct/BioGRID) [PMID 32296183]; PAK1IP1 (BioGRID) [PMID 33961781]; PDCD11 (BioGRID) [PMID 33961781].
ZC3H10 interacts with PELP1 (BioGRID) [PMID 33961781]; PHF6 (BioGRID) [PMID 33961781]; PIAS2 (IntAct/BioGRID) [PMID 32296183]; PICALM (IntAct/BioGRID) [PMID 32296183]; PLA2G10 (IntAct/BioGRID) [PMID 32296183]; POP1 (BioGRID) [PMID 33961781]; POU2F1 (IntAct/BioGRID) [PMID 32296183]; PPAN (BioGRID) [PMID 33961781]; PPP1R9B (BioGRID) [PMID 33961781]; PRDM15 (BioGRID) [PMID 33961781]; PRKRA (BioGRID) [PMID 33961781]; PRP4K (BioGRID) [PMID 33961781]; PRPF40A (BioGRID) [PMID 33961781]; PRR20A (BioGRID) [PMID 25416956, 32296183]; PRR20B (BioGRID) [PMID 25416956, 32296183]; PRR20C (IntAct/BioGRID) [PMID 25416956, 32296183]; PRR20D (IntAct/BioGRID) [PMID 25416956, 32296183]; PRR20E (BioGRID) [PMID 25416956, 32296183]; PUM3 (BioGRID) [PMID 33961781]; QKI (BioGRID) [PMID 34133714]; RBFOX2 (BioGRID) [PMID 34133714]; RBM28 (BioGRID) [PMID 33961781]; RBM34 (BioGRID) [PMID 33961781]; RBM38 (IntAct/BioGRID) [PMID 32296183]; RBM4B (BioGRID) [PMID 26186194, 33961781].
ZC3H10 interacts with RBPMS (IntAct/BioGRID/HPRD) [PMID 16189514, 25416956]; RBPMS2 (IntAct/BioGRID) [PMID 32296183]; REXO4 (BioGRID) [PMID 33961781]; RFC1 (BioGRID) [PMID 33961781]; RNF4 (IntAct/BioGRID) [PMID 32296183]; RPF1 (BioGRID) [PMID 33961781]; RPF2 (BioGRID) [PMID 33961781]; RPL13 (BioGRID) [PMID 33961781]; RPL13A (BioGRID) [PMID 33961781]; RPL14 (BioGRID) [PMID 33961781]; RPL15 (BioGRID) [PMID 33961781]; RPL18 (IntAct/BioGRID) [PMID 28514442, 33961781]; RPL22 (BioGRID) [PMID 33961781]; RPL26L1 (BioGRID) [PMID 33961781]; RPL28 (BioGRID) [PMID 33961781]; RPL3 (BioGRID) [PMID 33961781]; RPL30 (IntAct/BioGRID) [PMID 28514442, 33961781]; RPL32 (BioGRID) [PMID 33961781]; RPL36 (BioGRID) [PMID 33961781]; RPL36AL (BioGRID) [PMID 33961781]; RPL37A (IntAct/BioGRID) [PMID 28514442, 33961781]; RPL7A (BioGRID) [PMID 33961781]; RPL7L1 (BioGRID) [PMID 33961781]; RPL8 (BioGRID) [PMID 33961781]; RPLP0 (BioGRID) [PMID 33961781].
ZC3H10 interacts with RPS13 (BioGRID) [PMID 33961781]; RPS4Y1 (BioGRID) [PMID 33961781]; RRP15 (BioGRID) [PMID 33961781]; RRP1B (BioGRID) [PMID 33961781]; RRP8 (BioGRID) [PMID 33961781]; RRP9 (BioGRID) [PMID 33961781]; RRS1 (BioGRID) [PMID 33961781]; RSL1D1 (BioGRID) [PMID 33961781]; RSL24D1 (BioGRID) [PMID 33961781]; SDAD1 (BioGRID) [PMID 33961781]; SLC25A31 (BioGRID) [PMID 33961781]; SNRPA (BioGRID) [PMID 34133714]; SPATS2L (BioGRID) [PMID 33961781]; SPECC1L (BioGRID) [PMID 33961781]; SPMIP9 (IntAct/BioGRID) [PMID 32296183]; SPTY2D1 (BioGRID) [PMID 33961781]; SRRM1 (BioGRID) [PMID 33961781]; SRSF4 (BioGRID) [PMID 33961781]; SRSF5 (BioGRID) [PMID 33961781]; STAM2 (IntAct/BioGRID) [PMID 32296183]; STAU1 (BioGRID) [PMID 33961781]; STAU2 (BioGRID) [PMID 33961781]; SURF6 (BioGRID) [PMID 33961781]; TAF1B (BioGRID) [PMID 33961781]; TAF1C (BioGRID) [PMID 33961781].
ZC3H10 interacts with TENT4B (BioGRID) [PMID 33961781]; TENT5A (BioGRID) [PMID 32296183]; TENT5B (IntAct/BioGRID) [PMID 32296183]; TERF2 (BioGRID) [PMID 33961781]; TERF2IP (BioGRID) [PMID 33961781]; TRMT6 (BioGRID) [PMID 33961781]; TTF1 (BioGRID) [PMID 33961781]; UBE2I (BioGRID) [PMID 32296183]; UTP18 (BioGRID) [PMID 33961781]; UTP3 (BioGRID) [PMID 33961781]; WDR74 (BioGRID) [PMID 33961781]; XRN1 (BioGRID) [PMID 33961781]; YTHDC2 (BioGRID) [PMID 33961781]; ZC3HAV1 (BioGRID) [PMID 33961781]; ZCCHC7 (BioGRID) [PMID 33961781]; ZNF22 (BioGRID) [PMID 33961781]; ZNF34 (BioGRID) [PMID 32296183]; ZNF346 (BioGRID) [PMID 33961781]; ZNF467 (BioGRID) [PMID 33961781]; ZNF512 (BioGRID) [PMID 33961781]; ZNF638 (BioGRID) [PMID 33961781]; ZNF668 (BioGRID) [PMID 33961781]; ZNF770 (BioGRID) [PMID 33961781].